# G protein-coupled enkephalin receptor activity

Organism: Mus musculus
Source: Gene Ontology annotations
Aspect: molecular function
Evidence codes: IBA biological aspect of ancestor; IEA electronic annotation; ISO sequence orthology

Combining with an enkephalin, and transmitting the signal across the membrane by activating an associated G-protein. A enkephalin is a pentapeptide (Tyr-Gly-Gly-Phe-Met or Tyr-Gly-Gly-Phe-Leu) involved in regulating nociception in the body.

Genes annotated directly (1):
- Oprd1 (opioid receptor, delta 1): enables, IEA; IBA; ISO

Identifier: GO:0038046
Parent terms: is a G protein-coupled opioid receptor activity; is a G protein-coupled peptide receptor activity
